microRNA set: development of secondary male sexual characteristics (GO:0046544)
Species: Mus musculus
Database: miEAA, GO Annotations indirect mature

microRNAs (2):
mmu-miR-503-5p, mmu-miR-135a-2-3p
